Organism: Drosophila melanogaster
Source: Gene Ontology annotations
Aspect: biological process
Evidence codes: IGI genetic interaction

Genes annotated directly (1):
- ArfGAP1 (ADP-ribosylation factor GTPase activating protein 1): involved in, IGI with garz PMID:22349697

GO term: negative regulation of ARF protein signal transduction
Any process that stops, prevents, or reduces the frequency, rate or extent of ARF protein signal transduction.
Identifier: GO:0032013
Synonyms: down regulation of ARF protein signal transduction; down-regulation of ARF protein signal transduction; downregulation of ARF protein signal transduction
Parent terms: is a regulation of ARF protein signal transduction; is a negative regulation of small GTPase mediated signal transduction
Regulates: negatively regulates ARF protein signal transduction
